Curated Gene Ontology annotations of one organism
Evidence codes: IDA direct assay

exit of virus from host cell nucleus through nuclear pore (biological process, GO:0039675)
- Q8B9I6 (Viral desmoplakin N-terminal domain-containing protein): involved in, IDA PMID:18241908

Organism: Rachiplusia ou MNPV (strain R1)
